# cellular detoxification of hydrogen peroxide

Organism: Mus musculus
Source: Gene Ontology annotations
Aspect: biological process
Evidence codes: IEA electronic annotation; ISO sequence orthology

Any process that reduces or removes the toxicity of hydrogen peroxide in a cell. These include transport of hydrogen peroxide away from sensitive areas and to compartments or complexes whose purpose is sequestration.

Genes annotated directly (2):
- Cat (catalase): involved in, IEA; ISO
- Txn1 (thioredoxin 1): involved in, ISO

Identifier: GO:0061692
Parent terms: is a detoxification of hydrogen peroxide; is a cellular oxidant detoxification; part of cellular response to hydrogen peroxide
